protein activation cascade
Macaca mulatta, Gene Ontology annotations

A sequential series of modifications to a set of proteins where the product of one reaction catalyzes the following reaction, ultimately leading to the generation of a mature protein. Modifications typically include proteolysis or covalent modification, and may also include binding events.

Identifier: GO:0072376
Synonyms: protein activation pathway; protein activitory cascade
Parent terms: is a protein maturation
Child terms with annotated genes: kinin cascade (1); blood coagulation, intrinsic pathway (6); blood coagulation, common pathway (1); blood coagulation, fibrin clot formation (14)
Aspect: biological process
Evidence codes: IEA electronic annotation

Genes annotated directly (1):
- MVP (major vault protein): involved in, IEA

Further genes annotated to more specific terms (15):
APOH, F12, F13A1, F13B, F8, FBLN1, FGA, FGB, FGG, FN1, GP1BA, GP1BB, GP5, GP9, THBS1
